Organism: Homo sapiens
Source: Harmonizome dataset GeneRIF Biological Term Annotations
Set type: biological term
Association: gene-biological term associations from literature-supported statements describing functions of genes
Measurement: association by literature curation

Genes (48):
- SPRY2 (sprouty RTK signaling antagonist 2)
- SLC18A2 (solute carrier family 18 member A2)
- NMU (neuromedin U)
- HIF1A (hypoxia inducible factor 1 subunit alpha)
- VBP1 (VHL binding protein 1)
- USP20 (ubiquitin specific peptidase 20)
- TP53 (tumor protein p53)
- PTH1R (parathyroid hormone 1 receptor)
- CDC73 (cell division cycle 73)
- ZFP36L1 (ZFP36 like 1 zinc finger CCCH-type)
- KLC1 (kinesin light chain 1)
- MIR204 (microRNA 204)
- MAPK8 (mitogen-activated protein kinase 8)
- KDM5C (lysine demethylase 5C)
- ALCAM (activated leukocyte cell adhesion molecule)
- S100P (S100 calcium binding protein P)
- SLC18A1 (solute carrier family 18 member A1)
- TRPM3 (transient receptor potential cation channel subfamily M member 3)
- VEGFA (vascular endothelial growth factor A)
- PIAS4 (protein inhibitor of activated STAT 4)
- HIF1AN (hypoxia inducible factor 1 subunit alpha inhibitor)
- NDRG1 (N-myc downstream regulated 1)
- BRK1 (BRICK1 subunit of SCAR/WAVE actin nucleating complex)
- PLAGL1 (PLAG1 like zinc finger 1)
- PSMC3 (proteasome 26S subunit, ATPase 3)
- EPAS1 (endothelial PAS domain protein 1)
- CLU (clusterin)
- EPO (erythropoietin)
- SDHB (succinate dehydrogenase complex iron sulfur subunit B)
- EP300 (EP300 lysine acetyltransferase)
- JADE1 (jade family PHD finger 1)
- MAPK14 (mitogen-activated protein kinase 14)
- RUNX2 (RUNX family transcription factor 2)
- FOXO4 (forkhead box O4)
- RET (ret proto-oncogene)
- COPS8 (COP9 signalosome subunit 8)
- CCND1 (cyclin D1)
- CA12 (carbonic anhydrase 12)
- BSG (basigin (Ok blood group))
- NF1 (neurofibromin 1)
- E2F1 (E2F transcription factor 1)
- HIF3A (hypoxia inducible factor 3 subunit alpha)
- MAP3K7 (mitogen-activated protein kinase kinase kinase 7)
- CXCR4 (C-X-C motif chemokine receptor 4)
- SLC6A2 (solute carrier family 6 member 2)
- VHL (von Hippel-Lindau tumor suppressor)
- CHGA (chromogranin A)
- CA9 (carbonic anhydrase 9)

Gene set: hippellindau
